microRNA set: GCUGGAG
Species: Gallus gallus
Database: miEAA, miRBase Seed family mature

microRNAs (1):
gga-miR-6545-3p
